Organism: Mus musculus
Source: TFLink, small- and large-scale evidence (part 2 of 2)

Targets, continued:
Rnf182, Ppil4, Fam98c, Ddx39a, Dusp23, Clec16a, Mef2c, Gpsm2, Phactr3, Pycr3, Usp19, Snph, Huwe1, Mc5r, Cwc15, Lypla2, Myo6, Ankrd12, Tedc2, Tas1r1, Tbck, Grk6, Chchd4, Ash2l, Nipal2,
Zfp329, Hydin, Cilk1, Elp4, Adrm1, Vps37d, Mctp2, Zmynd12, Snrpg, Stox1, Acsl1, Ip6k1, Prkcq, Dll1, Foxf1, Chrnb2, Zfp568, Ebna1bp2, Dazap2, Cdc14b, Coro6, Hlf, Yju2b, Chmp6, Chuk,
Aox1, Rpl36a, Megf8, Atf7ip2, Snrpa, Txndc9, Chfr, Zfp819, Pgap3, Rnaseh2b, Kctd6, Tbc1d19, Vwa5b1, Mtdh, B3gnt7, Rrp7a, Psmg3, Bcas3, Cdiptos, Smad1, Znrd2, Rasgrf2, Dab1, Dnaaf5, Kif11,
Foxred2, Slc60a2b, Xpot, Ppif, Arhgef1, Foxm1, Mrpl39, Tspan12, Klhl28, Morn5, Wbp11, Xrcc2, Lgals1, Cbfb, Fyco1, Mocs1, Trim44, Tmem138, Oaz1, Mocs3, Zc3h12a, Pan2, Dnajc1, Txnl4b, Ercc6l2,
Hrob, Gtf2a1, Utp25, Gns, Washc3, Set, Kmt2d, Arhgap11a, Bckdha, Adhfe1, Prss56, Marchf7, Tox4, Samm50, Bag1, Mrps21, Kalrn, Rpl24, Atp6v1d, Zfp114, Eaf2, Nhlrc3, Spata6, Paqr6, Mtus1,
Tspan15, Atm, Cabyr, Bsg, Rmnd1, Yes1, Ube3a, Nedd8, Dyrk4, Atp8a2, Pex11b, Mrpl11, Larp7, Slc35a3, Pcbp3, Ankrd6, Zfp646, Pstk, Dbndd2, Sirt1, Socs6, Agrn, Dnajc17, Meiosin, Mpz,
Zzz3, Tnrc6a, Xpo7, Layn, Dynlrb2, Rnd3, Taz, Rnf31, Mettl25b, Irf8, Gm20441, Tmcc1, Sri, Stk32b, Efcc1, Thop1, Slc33a1, Zfp174, Zfyve27, Fsd1l, Trim8, Mrnip, Selenoh, Ttc14, Camk1,
Mt2, Sat1, Gramd1b, Gar1, Pafah1b1, Cdc7, Ciao1, Arhgap26, Rps16, Bcor, Mis18a, Dusp10, Nf1, Tdp1, Naa40, Slitrk2, Xpnpep3, C1rl, Nabp2, Caml, Irx6, Ptprn2, Gpbp1l1, Pex13, Rnft1,
Wdr89, Adamts10, Fn3krp, Ikbkb, Gpr107, Cldn19, Cdkn3, Dnajc6, Dcun1d1, Cox15, Rhbdl2, Relch, Maff, Wars2, Gm16253, Msl2, Itga2b, Exo5, Zpbp2, Erc1, Glis3, Nr3c2, Arel1, Zfp85, Rpl7,
Rpl35, Golim4, Rwdd4a, Frrs1l, Ndufs3, Wdr18, Oas1b, Nol8, Hmcn1, Dnajb6, Rnf144b, Trim46, Pms2, Sirt2, Gfra1, Cnot6l, Scg5, Copz1, Sart1, Zfyve1, Casp2, Zfp322a, Kcmf1, Ubac1, Mok,
Tmem117, Ei24, Atg4c, Cttnbp2, Lhx1, Smpd1, Tmem11, Ankrd26, Psmf1, Cfap144, Ankrd28, Fbln1, Med13, Sulf1, Mob1b, Entrep3, Ralgds, Serpini1, Uqcrc2, Sap30bp, Styk1, Oser1, Tmem19, Derl1, Skic3,
Bcl2, Lvrn, Stard3nl, Ahsa2, Slc22a15, Rabepk, Calr3, Mpp1, Lgals12, Tmem161b, Drc8, Zfp382, Gm10762, Tro, Slc2a10, Ccdc97, Gm9958, Klc3, Mtfr1l, Nup58, Ppcdc, Ergic3, Slc25a25, Mapk10, Nbdy,
Elk1, Grcc10, Kif1a, Zfp558, Fbxo5, Heatr6, Auh, Zdhhc7, Edf1, Vapb, Rapgef6, Prokr1, Wdr38, Epha2, Dtwd1, Actr3b, Fanca, Mrps17, Rsrc1, Mbd6, Dck, Dcp1b, Slc38a9, Pign, Cmtm8,
Rundc1, Lamb2, Rell2, Hdhd2, Dstn, Cep120, Cgn, Cfap206, Tmem220, Zswim9, Cnih3, Prkdc, Hnrnpa1, Tmub1, Esco1, Rgma, Sugp2, Cers5, Pla2r1, Zfp770, Spata1, Tsc22d2, Mms22l, Nudc, Lcmt1,
Sik3, Ufm1, Wdr41, A730061H03Rik, Pus1, Jak1, Rbbp7, Ints6, Suclg1, Dnajc27, Hectd1, Pgam1, Farsa, Ptp4a3, Oas1c, Mfap3l, Ptgr2, Tollip, Lsm5, Iqce, Atosa, Lig1, Phlda1, Abca2, Abhd18,
Map2k2, Sanbr, Kif20a, Snapc5, Pknox1, Fosl2, Ift20, Col12a1, Ddx52, Ncbp2as2, Prps2, Dab2ip, Ccdc12, Inpp5a, Cxcl1, Scap, Purb, Rbm6, Actr10, Asb3, Rps6ka6, Tomm22, Szt2, Gtpbp4, Rbms1,
Ebp, Iffo1, Pkn2, Plekho1, Zcchc4, Pbrm1, Ap3m2, Sav1, Atrip, Znhit1, Vps28, Spdya, Appl1, Gtf2ird1, Fabp5, Bnip1, Fam53c, Pheta2, Gng2, Smad2, Skic8, Erlin1, Spart, Mrtfb, Ccdc63,
Pbxip1, Fam171a1, Dmxl1, Rnd2, Cdk5, Fem1c, H2az2, Zkscan8, Pagr1a, Ints8, Zfp580, Fbln5, Clcc1, Cdc50a, Ascl4, Sgcb, Ikzf5, Ss18l2, Zgrf1, Capn7, Stag2, Nectin2, Cops8, Sass6, Eif6,
Rbfox2, Nagpa, Slc25a22, Rps19bp1, Wbp1, Cd34, Clu, Prpf3, Ablim1, Zfp958, Tlcd3a, Zfp513, Cracr2b, Zmat3, Efcab14, Rigi, Cibar2, Pdgfa, Otulin, Oxsr1, Supt3, Reep6, Sft2d1, Tbc1d13, Mfn1,
Clspn, Nfyb, Tmem125, Aff4, Fzd1, Aldh18a1, Fam32a, Fbxo7, Med18, Pik3r4, Extl1, Mpc2, Pcgf6, Stxbp4, Sh3gl2, Nsmce3, Zfp319, Bin3, Tsc22d1, Polr3d, Tbk1, Fgf1, Shd, Hddc3, Comtd1,
Sphkap, Smdt1, Pdlim1, Fcho1, Myo19, 6430550D23Rik, Fbln2, Srgap2, Sdf4, Ddx10, AU041133, Stoml2, Tafa3, Nudt19, Tmem89, Epb41, Adm2, Hs6st3, Zfp961, Emsy, Dpp9, Romo1, Dnajc30, Dek, Rbm26,
Slc30a7, Sppl2b, Ndufaf5, Shisal1, Homer1, Cfap69, Slc25a39, Dym, Gtf2a2, Tpt1, Ndufv1, Cemip, C1qtnf6, Atf5, Unc79, Ncoa6, Nacc1, Nr1h3, Maip1, Prorsd1, 4930523C07Rik, Emc3, Tomm70a, Dnal4, Zfp26,
Zkscan1, Tmem179b, Uba52, Dab2, Kifc3, Mapkap1, Cdkn2d, Zfp236, Ccdc59, Agps, Chst14, Pla2g7, Casq2, Usp27x, Slc25a28, Spata3, Wdsub1, Ubxn8, Ahcyl1, Ppp5c, Sh3glb1, Uchl5, A130057D12Rik, Cdv3, Ints13,
Dpm1, Irf1, Sgo2, Rcc1, Reps2, Zfp949, Hint1, Riox2, Taf5l, Lekr1, Mns1, Gzf1, Cryl1, Tcp1, Spop, Rnpepl1, Rabl2, Xkr8, Arhgef6, Intu, Acads, Atp6v1h, Tut4, N4bp2, Srsf12,
Dydc1, Npdc1, Lins1, Ocel1, Slc25a23, Gpx8, Axin1, Smoc1, Cyp2j13, Polr1b, Cenpw, Nfib, Ddb1, Tex9, Blvra, Spmap2l, Prxl2a, Dr1, Setd5, Xndc1, Rpl19, Zc3h18, Cep76, Spata2l, Acbd3,
Akt1s1, Commd1, Cald1, Ubb, Zfp239, Plekho2, Lats2, Wdr25, Vsnl1, Ppil1, Timp4, Dnah17, Ggnbp1, Sf3b2, Med8, Nono, Rbbp6, Slain1, Bcl11a, Esr2, Pold1, Ssr3, Asnsd1, Abhd10, Pcbp1,
Lamtor1, Lrrc14, Ift88, Ctnnb1, B4galnt3, Fam114a2, Ube4a, St13, Pip4k2b, Galk1, Rbmx, Ccdc181, Csmd1, Rab21, Mzf1, Prune2, Lsm7, Rps11, Tubb4b, Cpeb3, Gcdh, Srcap, Egln2, Mdh2, Dda1,
Sidt1, Ddx54, Nme4, Ggct, Capn10, 1700001O22Rik, Zer1, Wnk1, Ago3, Mical1, Trex1, Trmt6, Sec22c, Arpc1a, Efr3a, Ap5s1, Ten1, Aloxe3, Baz1b, Azin1, Fen1, Nt5c, Aco2, Fntb, Golga2,
Ccnt2, Wnk4, Rpl11, Lrig3, Ssbp4, Ncapg, Bola1, Adamtsl2, Rps6ka3, Dusp3, Helq, Arl2, Mfsd2a, Pygo2, Klhl26, Fubp1, Mmachc, Pitpnb, Chchd5, Slc12a5, Isy1, Fbxo16, Apobec3, Itgb5, Fads2,
Kank1, Clns1a, Mrps33, Tmem62, Myl9, Mrpl37, Cgref1, Ankrd9, Nlk, Gad2, Top1mt, Zswim3, Cln3, Cks1b, Mei4, Farp2, Pank3, Magi1, Cad, Acin1, Dcaf6, Jph3, Dcun1d2, Rexo2, Spaca6,
Ssh1, Ttll5, Odr4, Hyal1, Nt5c3, Cmtr2, Ints14, Ak4, Mfap3, Serpine1, Cflar, Eloa, Cpz, Riok3, Glrx2, Ppp1r3d, Usp49, Mgat5b, Vdac2, Lysmd4, Insc, Qtgal, Enpp4, Pdp1, Kif18b,
Acap3, Slc25a48, Cdkl1, Mrpl33, Gfm2, Accs, Hadh, Fbxl20, Tfrc, Nrg1, Txnrd1, Sybu, Sf3a1, Glrb, Ccdc51, Psmb2, Ormdl1, Kin, Ppm1h, Mthfsd, Vps51, D2hgdh, Slc40a1, Crbn, Slc25a15,
Ncaph2, Zfp446, Psmc4, Chchd1, Ccdc107, Zc3h3, Metap1, Cdyl, Rnf123, Gen1, Fam120c, Acad11, Scn2a, Celf2, Akr1a1, Zfp105, Slc20a1, Pno1, Calml4, Matk, Ccdc43, Ptpru, Nup155, Mansc1, Chmp1a,
Aars2, Keap1, Ercc6l, Mtx3, Ero1b, Lamc1, Capn1, Klf7, St3gal2, Nampt, Cfap251, Ndufc1, St7, Tmem101, Hilpda, Pabpc5, Rps25, Ube2ql1, Cox7c, Slc19a3, Zfp113, Gas2, Tnip1, Haus3, Hdhd3,
Sorcs1, Paip1, Lhx9, Pdcd11, Rbm39, Brinp1, Zfp579, Ralb, Tubgcp2, Ostm1, N4bp2l1, Trappc6a, Fgd4, Nudt12, Sdccag8, Cd274, Nup54, Gstt1, Ano4, Amacr, Cars2, Ly6e, Klhl20, Vopp1, Mrps14,
Ctxnd1, Mmaa, Metap1d, Exoc7, Hars2, Eogt, Zfp710, 4930553M12Rik, Drc3, Ccdc167, Dyrk3, Asxl3, Rpl28, Pex1, Fbxl12, Washc5, Pigb, Plec, H2bc3, Maskbp3, Cadm1, Fam124a, Bud13, Wdr73, Tmem25,
Lmln, Trpm2, Pcbd2, Prmt3, Zdhhc5, Myzap, Rbis, Acaca, Epb41l2, Tnfrsf1a, Zdhhc13, Fbxw2, Mtif3, Pwp2, Fam219b, Golga7, Kbtbd6, Ubl4a, Cul9, Fgf22, Hdac10, Virma, Cep19, Utp3, D930020B18Rik,
Psrc1, Tlcd1, Tmem135, Ro60, Drgx, Mcm4, Sdad1, Nol9, Snapc4, Thap7, Rabgap1, Tmem271rt, Otud4, Thrap3, Eif3g, Pvalb, Arl4a, Abcb6, Entpd7, Mtfr2, Pnpla8, Ampd3, Srrm3, Cog3, Ctdp1,
Mindy1, Tmem248, Usp36, Gnai3, Cpt1c, Bche, Cltb, Rchy1, Ncbp2, Ttc1, Nicol1, Haus2, Exd1, Pla2g6, Ddost, Pkn3, Gtpbp10, Dynll1, Add1, Bptf, Ric8a, Wdr76, Abhd8, Zfp830, Zranb3,
Pdpk1, Cdk18, Prpf40a, Ccdc122, Erlin2, Anks1b, BC025920, Pxmp2, Usp21, Cdc42bpa, Gpr3, Aldh1l2, Zfp607b, Itpa, Zcrb1, Nap1l2, Psmd8, LTO1, Zmym4, Tsen15, Ldah, Golt1b, Tpp2, Kif7, Adamts6,
Cacna1e, Gm26938, Ism2, Lin54, Impdh1, Sh3kbp1, Rnf20, Prrt2, Sos2, Impa1, Hsp90aa1, Asl, Aimp1, Fam149b, Stag1, Fundc1, Ccnq, Nmbr, Yme1l1, Mapkapk5, Fau, Thtpa, Gm10190, Zfp12, Wdr93,
Srgn, Lin9, Supt5, Efemp2, Tfdp2, Morf4l2, Rangap1, H2ac20, Lama1, Zfp707, Zdhhc18, Adamts15, Mrpl30, Spns2, Cmas, Smim8, Cirsr, Polh, Rtcb, Cited2, Fam227b, Tnpo2, Rnf135, Dock3, Sec13,
Uqcr10, Riok1, Cox6b1, Lmna, Nek8, Zfp235, Filip1l, Ctr9, Dnajc13, Plscr1, Agpat3, Hmox1, Senp6, Gpd2, Erich6, Ak1, Exosc7, Btc, Dmrt2, Galnt18, Tyw1, Bbs4, Ctnna3, Slc25a4, Ccsap,
Tmem260, Tbl1x, Odad3, Ckap2, Cds2, Atp6v0b, Cbx6, Invs, Dmxl2, Nsa2, Gnb2, Crebzf, Spats1, Timm23, Prpf19, Hdac4, Cish, Dusp18, Map9, Cwc22, Dnaja3, Tomm40, Ttc34, Mdp1, Ccdc149,
Zfp148, Fam181a, Blm, Rps4x, Dclre1c, Adamtsl5, Pcyox1, Plrg1, Ddb2, Pdxk, Tpr, Arhgef40, Pid1, Dusp14, Fgfr3, Mrpl3, Slc68a2, Pfkl, Gtf2f1, Zfp28, Tspan18, Tpra1, Ap1g1, Marchf5, Nxt2,
Calr, Cgrrf1, Slc7a8, Trappc2l, Atrx, Ndrg3, Rab3gap2, Psmd2, Spg7, Drg2, Map3k3, Cav2, Alox8, Map4k3, Acsbg1, Utp11, H2bc21, Samd15, Tafa4, Ptpn18, Mrpl1, Pigc, Tram2, Mmadhc, Lamtor3,
Snapin, Oxld1, Asb13, Zfp142, Adra1a, Fam110b, Kcnab1, Ahi1, Zfp112, Nr2f2, Abcc4, Csnk1g1, Slc38a12, Nefm, Sart3, Dph6, Kcnj10, Afg1l, Msto1, Zfp260, Spcs1, Serf2, Vcpkmt, Rab23, Ncam1,
Tomm6, Srsf6, Pigg, Acbd5, Pax7, Senp5, Dlx2, Ascc2, Flii, Mrps27, Prelp, Uba6, Ssrp1, Tigar, Rbmxl1, Zfp598, Chmp2a, Cenpa, Txndc17, Tent2, Supv3l1, Arhgap21, Gsg1l, Zfp935, Rap1gds1,
Polr2d, Dcaf17, Kiaa0895, Derpc, Plekhh1, Pfkfb2, Cic, Selenos, Clptm1, Prmt9, Mad2l1bp, Prrc2b, Pdrg1, Map3k9, Ogdh, Moap1, Aacs, Flrt2, Nmd3, Prima1, Cyb5a, Zfp946, Ccdc160, Plk2, Atp2b4,
Aldh7a1, Gpr180, Phpt1, Ash1l, Man2a2, Usf2, Slc25a53, Irf3, Abi2, Nt5m, Pkia, Slc38a10, Emc10, Zcchc17, Sirt6, Lpcat3, Kirrel3, Srr, Pcp4, Raver1, Ggnbp2, Fam171a2, Il7, Dph1, Smtn,
Gdf10, Gm9978, Plekhh2, Sfxn5, Nalf1, Tanc2, Ntm, Tmem219, Fmnl1, Gramd2b, Edil3, Zfp948, Mt1, Commd1b, Mpnd, Rock1, Hsph1, Tuba1b, Wrap73, Atp8b2, Gm29609, Arhgap31, Selenof, Ocstamp, Igdcc4,
Hps5, Elmo2, Nat9, Rhbg, Dis3l2, Atg14, Lrrc8d, Mybbp1a, Iars1, Rnf144a, Wdr12, Ripk1, H13, Thumpd1, Otulinl, Wipf3, Atp5mc1, Cyfip1, Pkib, Myt1l, Usp48, Nudt9, Klhl36, Hnrnpdl, Snap47,
Pbx1, Nradd, Bap1, Slc25a12, Shcbp1, Naxd, Lmnb2, Mat2b, Rps27, Dennd2c, Rasal2, Lasp1, Rpl9, Pxmp4, Nid2, Tdrd7, Gulp1, Bbx, Zc3h11a, Chek1, Eef1d, A830005F24Rik, Fis1, Tcf4, Fxyd5,
Atg16l1, Ubl3, Rpl37, Lyrm4, Ca14, Ribc1, Tnfsf9, Ppan, Hadha, Megf10, Rragb, Dimt1, Purg, Slc35d2, Mdm4, Ids, Poldip3, Rtn4, Nrp2, Zbed4, Klhl2, Gm9949, Thoc2, Itpk1, Nuak1,
Thra, Arl3, Elp6, Hdac5, Txndc16, Mkln1, Stpg2, Mak16, Pon2, Casp8ap2, Slc31a1, Tex261, Spata13, Parp2, Rasa1, Nek9, Prps1l3, Slc37a4, Hemk1, Pih1d2, Zc3h7a, Pcdh17, Sun2, Lypd1, Pdcd5,
Pin1, Zfp458, Wdr3, Jmjd4, Pcsk4, Atp5f1b, Zc3h12c, Kansl1, Cenpp, Add3, Gm10644, Zfr2, Mtmr14, Sh3gl1, Cox5b, Kif2a, Kdm7a, 2310033P09Rik, Topbp1, Parp6, Snx14, Nfkb2, Dclre1a, Snx30, Mcts2,
Neurl2, Recql5, Prrx1, Rufy2, Usp20, Tlr4, Bysl, Ogdhl, Fgfrl1, A730071L15Rik, Rccd1, Wfdc3, Zfp120, Mlh1, Rab18, Isoc2a, Pmp22, Gpm6b, Ccdc110, Enoph1, Sh3bgrl2, Smarcad1, Carf, Spin2c, Dis3,
Sod1, Ubr5, Hells, Cep57, Fhad1, Mfap4, Dync1i2, Dnajc8, Cyb561, Grid2, Kcna4, Eif2s1, Nuf2, Ywhah, Dctn1, Pmaip1, Emd, Phospho2, Ythdf1, Itpka, Vsig10, Rad23b, Micu1, Zfp408, Prkar1b,
Lrpap1, Proser3, Tcta, Tmem18, Cep350, Atp6v0c, Maml1, Snx25, Arl4d, Zfp444, Rtl8c, Gata3os, Abr, Gm20503, Dnai2, Pcdhgc4, Tmem63b, Chd6, Aph1a, Kcnab3, Pan3, Tmed8, Mcm10, Pdss1, Mxi1,
Foxp1, Arf3, Ctps1, Hfe, Gpalpp1, Ppm1l, Timcc, Mamdc4, Ptgr3, Chn1, Med20, Taf3, Qrsl1, Gm12258, Mafk, Fchsd2, Ca3, Herc3, Adprm, Slco5a1, Myh9, Phf19, Rpia, Dbnl, Nup37,
Gpr146, Zkscan2, Sntb1, Itprip, Tmem175, Dcun1d5, Paics, Paqr3, Nup188, Plcb4, Tspan33, Dhx30, Coq8a, Tex52, Asf1b, Smarcc1, Katnal2, Plekha8, Arf5, Gtf2e2, Patz1, Suz12, Adam33, Hs3st1, Bdnf,
Rgs3, Haghl, Senp1, Sco1, Gsn, Pnma8a, Gemin8, Ccna2, Snrpe, Prdm5, Rwdd2b, Trim14, Syt10, Zfp426, Ss18, Etnk1, Dido1, Manea, Klhl7, Cct3, Syce2, Odc1, Ccl2, Prkch, Idi1,
Copg2, Eif2ak4, Ccdc159, Msrb3, Pigq, Slc39a13, Ppp2r5a, Alpl, Cfap97d2, Lacc1, Usp6nl, Zfp40, Zfp217, Ttc8, Mmp28, H3c1, R3hcc1l, Ecel1, Mras, Zfp1003, Fez1, Tmem41b, Peak1, Zfp655, Tm2d3,
Rasgef1c, Atp6v1c2, Pttg1, Mrps10, Tecpr1, Cdc26, Zfp612, Zfp593, Pcnx2, Asb8, Upp1, Exo1, Iscu, Cd37, Zfp109, Spty2d1, Zfp771, Ap3s2, Timp3, Srek1ip1, Rab3ip, S1pr2, Litaf, Vmn1r4, Jrkl,
Rgs17, Atxn7l3, Lrrc61, Zbtb24, Wars1, Ccdc74a, Tusc3, Lrrk2, Gins1, Naga, Fubp3, Gfm1, Rps12, Dnmt1, Pfkfb3, Edrf1, Smpd3, Nus1, Prok2, Ciao3, Map4, Tmem161a, Baz1a, Synpo, Lsm11,
Tmtc2, Ppp1r3c, Ube2t, Slc8b1, Trmt61a, 6820408C15Rik, Itgb3bp, Adam22, Ndufa11, Scamp4, Cebpzos, Sdc2, Fuca2, Cdc42se1, Ccn1, Ccdc82, Sptlc2, Mcph1, Chchd6, Wipf2, Psip1, 4933427D14Rik, Gm5447, Ppa2, Sim1,
Ackr3, Snrnp200, Lama5, Yipf5, Fut10, Ttc21b, Ska3, Epb41l1, Tanc1, Slc6a3, Phf21b, Gck, Polr2f, Rpl12, 1700056E22Rik, Gmeb1, Gipc1, Rpl23a, Ccdc85a, Med17, St3gal5, Rcan3, Nat10, Trim59, Osmr,
Gtf2b, Klhl12, Nadsyn1, Dusp19, Slc29a1, Arfgap1, Urgcp, Akap7, Dcakd, Vmac, Kctd12, Synpo2, Trip11, Rpl7l1, Srsf5, Ndufa5, Nyap2, Ppp1cc, Stpg1, Slc20a2, Sp4, Mgst1, Trip12, Pabpc4, Eef1akmt4,
Il1r1, Vps35l, Tnrc18, Tmem178b, Ghrh, E130114P18Rik, Rpn2, Vegfa, Psmd12, Zdhhc21, Pcdh10, P2rx2, Slc38a1, Bicdl1, Rnaseh2c, Ciapin1, Tnip2, Rpl22l1, Dolk, Uhrf2, Zfp512, Furin, Srrt, Cpne1, Hccs,
Dach1, Hmgcr, Ahrr, Ing3, Ormdl2, Dnajc15, Mrpl2, Bpgm, Eif3l, Txlnb, Mdh1, Rpl3, Lamc3, Aldh9a1, Kcnab2, Actn1, Brme1, Sacs, B3gnt5, Timm8b, Gde1, Apc, Gm7008, Grid2ip, Id2,
Plekhm3, Atp10d, C8g, Ctbp2, Gap43, Rrp9, Spryd4, Nxf1, Abtb1, Rpl30, Rbm42, Scn9a, Marchf10, Pde10a, Cxxc4, Fstl3, Gpc5, Ldlr, Smim10l1, Prelid1, Cadps, Abat, Sumo1, Eif3h, Cdt1,
Fut9, Rasd2, Fbxo24, 9430015G10Rik, Pmm1, Popdc3, Pam, Acd, Tmem177, Parl, Fam222b, Actr1b, Rbm47, Pnma8b, Ckmt1, Opa1, Sowahc, Fbn1, Prickle1, Zfp574, Ablim2, Lpgat1, Cat, Coq4, Kdm5c,
Faf1, Timm21, Nadk2, Bfsp1, Neu2, Amt, Tatdn3, Meig1, Fscn1, Napg, Adamtsl4, Ndnf, Speg, Tmem168, Rbm12b1, Slc24a3, Sap30, Dcaf1, Nbn, Rad1, Rfesd, Ivns1abp, Slc12a4, Dhx34, Mxd4,
Orc1, Lmo4, Mios, Nceh1, Rarb, Cdk2ap1, 1700020L13Rik, Acox1, Rab3gap1, Aven, Fam81a, Gne, Cped1, Luc7l, Rhod, Agl, Anapc11, Ttc5, Ttc12, Spryd7, Mfap1a, Psmb4, Foxd2, Fam13a, Cerkl,
Mpzl1, Atoh1, Nbl1, Zfp119b, Rab29, Anxa11, Ddx19a, Tecpr2, Cntrob, Fyttd1, Zfp395, Sema4b, Zfp521, Lingo1, Cdkn2c, Cpsf4, Gabarapl2, Oxr1, Glb1l2, Celsr3, Srsf11, Atp5f1a, Nfatc2ip, Gal3st4, Acyp1,
Cep70, Pex6, Tpcn2, Mphosph9, Amotl1, Cfap44, Fgf9, Ptcd2, Thumpd3, Tgm2, Myef2, Rbm5, Swt1, Bod1, Mfge8, Tspan14, Traf3ip2, Cdc20b, Rras2, Endog, Slc19a2, Elapor2, Usp8, Dennd2b, Polr3gl,
Myadml2, Pakap, Abcb9, Kpna1, Dpysl5, Rcbtb1, Tmx1, Spink10, Mfsd11, Rab3c, Gm6658, Bmi1, Dgkg, Zfp141, Rxra, Fam193a, Abhd15, Smim10l2a, Xdh, Rasgef1b, Ptpn12, Asxl2, Mx2, Nudt16, Fancg,
Shmt1, Tmsb4x, Il4ra, Taf13, Tns3, Tmeff1, Aqp11, Msrb2, Matn4, Mbd2, Tsg101, Pex3, Lmbrd1, Ubxn11, Axdnd1, Hopx, Cnp, Tfb1m, Golga3, Ppp4c, A430033K04Rik, Dlk2, Prpf6, Trank1, Chac2,
Ppip5k1, Csk, Tmem59, Prss36, Nrxn1, Kcna2, Kcnh6, Stk32a, Slc35a4, Cast, Letmd1, Nkain1, Ppa1, Sars2, Zfp592, Aamp, Qrich1, Rplp1, Npr1, Mettl18, Nnt, Cep131, Zfp846, Gm49486, Rbm18,
Ift74, Ndufb9, Ints1, Setd7, Endov, Rnf38, Scn8a, Ippk, Arhgef18, Zbtb9, Shisa7, Nploc4, Ap5z1, Slc1a5, Gm42791, Ptpn13, Foxj1, Sh3bp1, Flt3, Polb, Ap3m1, Pcgf1, Matn3, Otub1, Zbtb14,
Rgs4, Adora2b, Rpap2, Ccdc191, Chchd7, Tcea2, Ebag9, St6galnac4, Fbxl7, Atad1, Vwc2, Gm10778, Pfas, Ttc9, Igfbp4, Ltbp4, Zmat5, Rpl41, Blzf1, Alkbh3, Zbtb49, Emc4, Rrp8, Selenom, Ppp1r13l,
Mtx2, Rpl18a, Qsox1, Rgl1, Fam234b, Igfbp2, Psap, Acat1, Ezr, Rpl39, Siral2, Sigmar1, Lrrc28, Slc24a2, Rnmt, Zfp865, Edar, Rpp30, Mis18bp1, Stc2, Pfdn4, Drd4, Sash1, Ube2f, Kif19a,
Zbtb7c, Large2, Mapre2, Arc, L3mbtl3, Mkrn2, Gorab, Pprc1, Bcan, Nt5dc1, Mtf1, Tfpt, Slc2a6, Senp2, Spc24, Commd2, Pcyt1a, Kansl2, Ssbp1, Isg20l2, Tmem42, Slc29a3, Tlk1, Camsap2, Caprin2,
Mpv17l, Erp44, Pou2f1, Nol10, Cdc20, Mtrr, Usp37, Ca13, Lima1, Tmem45a, Adgrb1, Araf, Fn3k, Gsto2, Dmpk, Idh2, Zfp266, Phkb, Thoc1, Esco2, Nt5dc3, A2m, Chaf1b, Tram1, Foxk1,
Poglut2, Mtnr1a, Zfp623, Cnih2, Ginm1, Cdk10, Snx12, Arhgap22, Trim68, Stx8, Crim1, Esyt2, Katnbl1, Rps6kc1, Tbc1d22b, Zfp11, Tmem169, Cfap52, Rnf146, Neil1, Sec14l5, Map10, Znhit3, Esf1, Exoc2,
Gm2a, Ifi44l, Stc1, Nt5c3b, Snupn, Qser1, Lmo3, Sc5d, Pole2, Nmt1, Fbxl4, Chpf2, Uggt1, Rpp40, Ccdc171, Inf2, Lrat, Pgm3, Hmmr, Tcea1, Taf1, Heatr5b, Mcm2, Btf3, Sgta,
Lyset, Kctd18, Acadsb, Prn, Agbl4, Tmem107, Aptx, Stxbp6, Rbck1, Cdk17, Plagl2, Slc49a4, Tmem270, Trim13, Zc3h15, Hddc2, Zfp956, Lifr, Mif4gd, Pars2, Dhcr7, Usp34, Fem1a, Rin2, Zbtb45,
Pik3r3, Mettl5, Xbp1, Trpm7, Nifk, Kbtbd4, Gstz1, Snta1, Cbarp, Slc17a5, Clba1, Rars1, Srrm2, Ccnc, Gsto1, Osgep, Stradb, Arhgap28, Lmbr1l, Lrch4, Mark2, Brsk1, Sntg2, Gnb1, Ube2d3,
Lztr1, Zcchc8, Apex2, Dctpp1, Ndufv2, Hltf, Cwc25, P2ry2, Ca12, Rc3h2, Tmem127, Cyfip2, Grk5, Pbx4, Tasor2, Fan1, Carinh, Oga, Rpl15, Zc3h10, Fktn, Setx, Fbxo46, Zbtb26, Shank3,
Styxl1, Plgrkt, Gadd45a, Fam133b, Tex2, Thap12, Tusc2, Prxl2b, Kif9, Mboat1, Slc10a3, Mroh8, Arsg, Ddit4l, Slc29a2, Meis3, Dipk1c, Nfatc2, Cobl, Gabpb1, Ap3d1, Diaph3, Net1, Onecut2, Sco2,
C2cd3, Zfp54, Rasgrp3, Il12b, Chmp3, Ccdc73, Hes5, Pgm2l1, Tiprl, Gtpbp8, Ncoa7, Spout1, Arhgap4, Mpp3, Fcho2, Pecam1, Mrtfa, Hnrnph1, Tmem87b, Mlxipl, Polr1c, Ppm1b, Nup153, Ddx19b, Ogfod1,
Efcab11, Zfhx4, Gcat, Tmem242, Sucla2, Sgce, Spsb3, Rbm11, Ubfd1, Rtn4ip1, Sbf2, Atrn, Eral1, Bora, Tmem43, Rps8, Npat, Spry4, Rin3, Zfyve16, Rabggta, Cmss1, Klhdc2, Xpo6, Thumpd2,
Gtf2h3, Stard9, Fermt2, Plk1, Alad, Nfic, Ss18l1, Snorc, Rapgef4, Ercc5, Mtg1, Galnt1, Nckap5, Zmym6, Maneal, Arl10, Ccdc30, Pced1a, Lrp1b, Zfp51, Atcay, Mmab, Sptbn4, Fzr1, Cope,
Slc8a2, Glb1l, Pot1a, Pabir1, Hnrnpc, Utp6, Klhdc1, Heatr5a, Ccdc86, Ifrd2, Jak3, Dnajb4, AI854703, Gpn2, Med6, Myg1, Psme3, Brap, Dkc1, Ddx49, Noxo1, Rbm48, Spata32, Gpatch1, Tgfbi,
Mbnl2, Med31, Pde8a, Mrps25, Ereg, Elovl2, Rpl5, Eif2b3, Foxp4, Entrep1, Trpc4ap, Dad1, Lats1, Cip2a, Gpbp1, Gm26920, Cep112, Myh11, Chrnb1, Mrpl55, Spdl1, Slc35a5, Cntn4, Qpctl, Tulp3,
Cul3, Lbhd1, Hnrnpr, Mettl8, Tra2a, Gngt2, Specc1, Insig2, Nexn, Lrrc57, Hdac11, Acsl4, Septin10, Cog5, Nkiras2, Trim28, Plekhb2, Tmem9, Atp5mf, Memo1, Rpgr, Dtd2, Tnfaip2, Grb2, Ctdspl2,
Scn4b, Zfp384, Mettl3, Nbea, Cox17, Znrf2, Wwtr1, Rnf112, Pradc1, Trappc10, Rab11a, Cited1, Mus81, Eif2d, Slirp, Cggbp1, Tesmin, Spns1, Nosip, Ttc9b, Mrps18c, Arid2, Taf15, Mrpl48, Sharpin,
Rab6a, Rffl, Rarres1, Ank, Cr1l, Aicda, Adprh, Dnaaf10, Pnkd, Ccdc157, Brpf1, Elp2, Adar, Etl4, Prex2, Fasn, Fbxl3, Prkar1a, Slc25a40, Ramacl, Dnal1, Magohb, Fam162a, Plin3, Mzt2,
Igf2bp3, Vps33a, Rab11fip2, Fam76a, U2surp, Aldh3b1, Kxd1, Plppr4, Usp3, Rap1gap, Cuta, Fam169b, Rnpc3, Rbm12b2, Gstm5, Ccdc15, Cfap91, Pigx, Scaf1, Uqcrc1, Atp5mj, Tmem164, Atxn10, Tgfbr3, Nox4,
Slc66a2, Saysd1, Zfp106, Slc26a2, Nqo2, Hars1, Myo15a, Emx2, Syncrip, Trmt112, Cnppd1, Plekha1, Arih1, Elapor1, Enho, Pik3ca, Brf2, Rpl27a, Poglut1, Steap2, Itgb6, Sema6a, Copa, Abca7, Thyn1,
Ibtk, Coro2a, Rhoj, Ccdc50, Rnf169, Nucleolin, M6pr, Mon1b, Wdr11, Acbd4, Ola1, Plpp5, Gem, Fbxl18, Zscan21, Trp53rka, Madd, Dnajc3, Ccnd3, Ints2, Pls1, Cnot6, Sec61g, 2610021A01Rik, Ar,
Ogfod3, Cth, Idua, Zdhhc9, Cep126, Arid1a, Sfxn2, Dgkq, Zdhhc17, Mtmr10, Mmp9, Mterf4, Ccdc184, Uqcrq, Erap1, Nfia, Rbm38, Top6bl, Them4, Chp1, Mindy2, Plekha4, Ubxn6, Chrdl2, Polr3b,
Mrpl28, Shisal2a, Tomm7, Fam199x, Tk2, Thoc3, Cep250, Zfp160, Sec16a, Lman1, Creb5, Alkbh6, Fbxo22, Xrra1, Rxylt1, Kdm2b, Nsdhl, Dop1b, Lrrc15, Atp2c1, Epo, Ptprz1, Cfl2, Ido1, Entpd5,
Ccnt1, Dna2, Dusp2, Trmo, Ppcs, Lcat, Cntn5, Mlkl, Anapc15, Bola2, Fnbp4, Plekhm2, Pde11a, S100a4, Zfp560, Sv2c, Lipt1, Rnf114, Cog7, Zfp454, Samhd1, Strada, Slc4a1ap, Ccdc38, Dram2,
Appl2, Iqub, Rack1, Abcd4, Oxnad1, Atp5f1d, Eny2, Armc6, Rmi1, Dhdh, Pcmtd2, Abcg8, Nkx3-1, Csrnp3, Pdf, Procr, Exosc8, Ier3ip1, Mob1a, Hic1, Bet1, Adora1, Cox6c, Cd63, Cyb561d2,
Mtbp, Fbxo36, Dsn1, Zfp41, Ndufaf6, U2af2, Kctd8, Hps3, Sgms1, Rpl32, Igf1, Gaa, C2cd2, Atg3, Dmac2, Nek1, Arl6ip6, Ssc4d, Lmtk2, Eno2, Sparc, Cbx5, Vps8, Abcc10, Tgif2,
Gm973, Nol4, Arfrp1, Lin7c, Asap3, Ywhaq, Rfx5, Cul7, Cnnm4, Ivd, Fhip1b, Ythdf2, Scd2, Serinc4, Enpp1, Ppia, Ccdc14, Utp4, Tmem214, Dpysl2, Gse1, Sec14l1, Vps16, Plag1, Espn,
Sys1, Sh3gl3, Dnpep, Rasgrp2, Gdf9, Srsf2, Get4, Plcd4, Numbl, Ctu1, Camk1d, Atp6v0a1, Htr1b, Hmgb2, 6430548M08Rik, Npl, Naf1, Trmt2b, Ints3, Dram1, Bend4, Foxn3, Tsga10, Cyb5rl, Cfap57,
Ptpn1, Dnajb12, Atf2, Xxylt1, Rev1, Becn1, Mpv17l2, Nalcn, Spry2, Upf2, Dnmt3b, Alyref, Gchfr, Slc25a32, Thbs1, Socs7, Ankzf1, Cachd1, Gm29427, Cldnd1, Ak9, Zfp874b, Pkig, Rad54b, Ccser1,
Zfp639, Gpr173, Jakmip2, Radx, Tprkb, Dpagt1, Spag1, 4921504E06Rik, Pak1, Creb3, Klhl10, Ap3b2, Sp2, 4931422A03Rik, Tsn, Mcrs1, Rcbtb2, Xrcc1, Rab27a, Sgk1, Exoc1, Apbb3, Vim, Pwwp2a, Fra10ac1,
Washc1, Olfml2b, Rfx1, Gm11042, Ssmem1, Vpreb1a, Npc1, Mrpl49, Nsg2, Dnajc18, Dennd5a, Apbb1, Klf3, Nme6, Eri2, Tmem44, Frat2, Rtel1, Lrrc45, Vps4b, Ophn1, Zfp511, Akap10, Dnph1, Psenen,
Wdr44, Zfp691, Gcfc2, Slc25a38, Yeats4, Gpatch2, Maf1, Fgfr1op2, Peli1, Cyyr1, Hebp2, Ephx4, Itfg2, Cuedc2, Vma21, Preb, Mogs, Cep57l1, Dctn5, Vgll3, Slc25a16, Ufsp1, Tspan9, Sorl1, Loxl4,
Hook2, Gnpat, Mrpl10, Pdia6, Pwwp3a, Cdk4, Acad8, Pole4, Nkiras1, Hmgxb4, Kcnb2, Tfb2m, Entpd1, Tifa, Elk4, Hes1, Garin5a, Anxa2, Ankrd17, Rdh13, Exosc3, Rab22a, Arhgef2, Cops7b, Fbxo33,
Selenok, Ngly1, Cpt2, Ost4, Slu7, Ppm1f, Mtln, Ampd2, Ubxn7, Map1a, Cpap, Magt1, Drd2, Hdlbp, Nup210, Nudt1, Lactb2, Fhod1, Mrpl12, Gnao1, 2410002F23Rik, Yipf3, Fryl, Sun1, Prrg2,
Mrpl53, Dnah9, Nectin1, Lyrm2, Slc1a4, Zfp784, Ing1, Drg1, Slc25a51, Cmtm6, Mrm2, Rnaseh1, Shisa3, Smcr8, Urm1, Ptges3l, Rrp36, Cab39, Usp38, Slc30a6, Evi5l, Islr2, Fastkd3, Ccne1, Glp1r,
Inpp4a, Vgll4, Kdg4, Amd1, H2bc27, Prag1, Nipsnap2, Srrm1, Zfand2b, Proser2, Eef1akmt3, Mrrf, Nprl2, Ppme1, Hipk2, Zfp810, Dnajc19, Pmvk, Smg9, Hnrnpul1, Tubg2, Ppid, Ulbp1, Xrcc5, Cenpu,
Dhrs13, Pcgf5, Stard10, Stat6, Arid3c, Lmod1, Ncoa4, Snx15, Aebp2, Taok2, Inhca, Mast3, Mtg2, Nudt5, Gpr83, Syn3, Fiz1, Cluh, Pafah2, Fstl5, Rfk, Map1lc3b, Mgarp, Lpin2, Prdx5,
Grin2b, Adpgk, Snapc2, Amigo1, Pias3, Crebrf, Ppp1r2, Gtpbp1, Marchf8, Slfn9, Maml3, Clhc1, Atp11b, Fech, Hspbap1, Ankrd34c, Sf3b3, Prkaa1, Slc19a1, Aaas, Fcf1, Cdc40, Galnt11, Hey2, Hbp1,
Zfp661, Canx, Cdipt, Kif16b, Ints5, Mul1, Ppp1r7, Rab36, Eif2ak1, Lmf2, Zfp942, Tstd3, Cdca8, Gak, Irak4, Ramp2, Tars2, Kiz, Aqr, Marf1, Vps33b, Adrb2, Tbp, Plin2, Rprd1b,
Stil, Stx18, Rab5if, Wwc2, Hid1, Galns, Zmat1, Zfp628, Diras2, Stx12, Wasf1, Ube2n, Sema6c, Ints12, Cap1, Tceanc, Kdm1a

Transcription factor: Fezf2 (Fez family zinc finger 2)
